microRNA set: NONMMUG041409
Species: Mus musculus
Database: miEAA, NPInter mature

microRNAs (1):
mmu-miR-409-3p
